# muscle cell of metathoracic lateral transverse muscle 2

Organism: Drosophila melanogaster
Source: Alliance of Genome Resources curated wild-type expression

Any muscle cell (FBbt:00005074) that is part of some metathoracic lateral transverse muscle 2 (FBbt:00058408).

Genes expressed here (1):
- Kr (Kruppel): (embryonic stage 14, immunohistochemistry) PMID:10610031; (embryonic stage 15, immunohistochemistry) PMID:10610031

Identifier: FBbt:00000577
Synonyms: T3 LT2 cell; T3 pet2 cell
Parent terms: is a metathoracic lateral transverse muscle cell; is a muscle cell of lateral transverse muscle 2; part of metathoracic lateral transverse muscle 2
